# AT5G52660 (part 2 of 2)

Organism: Arabidopsis thaliana
Source: AGRIS AtRegNet

DAP-seq targets, PMID 27203113, continued:
AT1G27240, AT4G26910, AT1G25422, AT3G53840, VATG3, AT4G03570, PKS1, AT1G46048, AT1G63480, AT1G69818, BGLU44, BGLU24, RR23, ENODL5, AT5G11070, UBC25, AT5G41835, AT5G59500, AT1G28305, AT3G56050, AT1G32763, AT1G69890, ATSIK, AT3G57950, AT5G65040,
AT3G04545, GATA5, CYP94C1, ARV1, CAX1, AT1G76350, MYB79, PAE2, AT2G17305, AT5G40320, AT4G06632, AT3G62630, AT1G31040, AT4G08530, VLN4, AT1G28140, AOP1, AT4G07945, IRX3, AT4G04293, APK, AT5G28260, AT3G29220, AT5G21280, IAA1,
ACR7, AT5G62910, AT5G25840, AT4G03150, SBT4.12, AT1G62610, AT1G47900, ABF3, XYL1, PAL2, MAG2, ARV2, DD18, AT5G24990, AT2G34030, AT5G47050, AT1G12663, AT5G52940, FRO8, AT5G23575, BARS1, CSTF64, MAP18, AT5G54620, KUP9,
AT2G15045, AT4G26030, BAG3, AT5G19050, OZF2, AT1G11170, AT5G27345, AT5G64420, AT5G66710, AT3G15870, AT3G29185, VGD1, AT5G35698, AT2G27200, FRA8, AT1G42980, AT5G26670, MEE62, AT2G26100, AT5G10750, OPT9, AT1G77525, AT1G75394, AT1G01390, AT4G09700,
CYP94B1, ARF13, NRPB6B, BPC2, AT5G20760, PSS1, AT3G50940, AT4G17718, AT3G12830, MIR416, AT5G13600, AT3G30580, AT2G45670, AT1G43835, ALPHA DOX2, AT2G07020, PP2-A4, HMGB4, IAMT1, AT5G49334, AT3G46370, CEL3, PAO2, MKK9, AT3G47590,
AT1G11210, AT5G25410, AT2G22030, AT5G39205, CIPK9, AT2G36695, AT3G55070, APRR6, AT2G15500, AT5G22860, AT1G51980, AT1G80720, AT3G46360, emb1129, AT2G04460, AT3G28710, AT1G48070, AT5G49215, AT1G32020, AT3G28120, SAHH2, APRL4, AT4G04693, AT2G41225, AT5G11940,
AT3G30310, FRUCT5, CSTF77, AT2G17000, AT1G34042, AT5G56840, SUS4, AT1G13310, AT1G19400, ABI2, AT1G34281, NIC3, IP5PII, AT4G24025, AT2G23171, AT3G46500, AT4G13600, EPR1, AT3G15518, ROD1, BGAL15, CRK19, DL1, AT1G30740, AT3G27090,
NUDT17, AT5G18420, AT4G06493, ML1, FP6, AT5G26250, ELIP1, ABCG10, AT4G34730, AT5G24370, MT2A, EGY1, HRS1, AT4G08360, AT1G30800, AT4G12980, AT5G33303, AT2G33160, AT5G34854, PCAP1, AT4G18660, AT1G61710, AT1G69360, AT1G30282, AT1G53400,
AT4G24975, RTFL21, AT1G49220, AT3G58390, RR21, AT4G01505, AT1G36915, IPT3, AT4G13580, PIN1AT, AT4G16750, BBX14, AT1G48170, AT2G05084, AT3G55795, NDA2, AT2G16490, HCF243, AT1G17130, AT2G06960, ERF38, AT5G05060, RecQl3, SHP1, UBP3,
SBT1.3, AT3G41979, AT2G41830, BRG1, AT3G19540, EMB2788, SUV2, NPQ1, AT3G16180, AT2G06912, ACS8, AT5G45790, AT3G16590, AT2G36110, AT2G46662, AT5G39120, AT3G15720, AK-HSDH II, AT4G24973, AT1G19835, AT3G42052, AT5G35111, ABCI8, AT3G60110, AT1G68330,
AT5G27760, GAMMA CAL2, AT1G56500, AT1G68552, AT1G68680, VEL2, AT5G39920, HAF2, CXIP2, CIPK21, GPT2, AT4G08028, AT5G36260, AT3G50040, AT2G03930, AT3G44450, AT3G01860, AtS40-3, AT5G16453, AT2G41670, AT1G36150, AT3G15450, SAG20, AT3G42090, AT1G09010,
AT4G34750, GYRB3, EXPA15, AT5G17340, EXP26, AT1G53039, AT2G10900, AT3G29784, APC2, TT4, AT1G07280, AT2G06870, GLYI7, AGL42, AT1G58590, AT1G36740, AT1G49200, AIP3, CYP724A1, NIR1, AT3G15700, AT1G52140, AT2G18590, AT4G09100, ADC1,
AT5G41614, AT5G35207, AT5G27870, ZF14, MCT1, RHF2A, AT3G23910, AT2G46540, AT2G17785, AMT1;2, AT3G53630, AT3G57250, AT3G03440, APT2, AT2G14600, BPS1, GTG1, AT1G30280, AT2G05680, BHLH32, AT5G35470, GRP7, AT5G27925, AT3G42190, AT3G28880,
AT4G14920, AT3G42203, AT2G23530, AT5G12900, PP2CA, PP2-A11, GATA20, AT1G42699, AT4G39820, AT3G15680, AT1G21738, AT5G02930, AT2G16225, AT3G55672, PFA-DSP4, AT1G71280, AT3G12981, AT2G10810, EIL2, SPX1, AT1G68490, AT1G42520, TRP1, ATPMEPCRC, AT1G32250,
AT1G44050, AT3G45253, AT3G29440, SERK5, ASY1, AT5G34905, RTFL10, AT1G54217, AT4G16540, AT5G05140, AT5G38005, AT4G19480, AT3G21910, AT5G38100, PHS1, AT1G73810, AT4G20365, AT1G13930, AT5G40316, AT1G40099, AtIPCS2, AT2G01250, AT4G33920, AT2G04860, TOM2A,
AT2G32360, AT4G19760, CAB1, AT2G11190, AT1G31440, AT3G28680, CIA2, AT4G11930, AT2G04080, AT5G50450, AT5G15750, AT1G45015, HB34, AT4G15975, AT2G46493, AT5G44600, AT4G26630, AT5G28642, AT3G11690, TPS3, PAL4, MUR4, ACD32.1, AT5G12360, DCP5-L,
AT1G42450, AT3G25750, AT1G21580, ARI9, LBD8, scpl18, ACC2, PUM17, PDLP6, AT4G13710, DFL2, MIR867, PHT1;3, PKT3, NAC100, RLP20, GRF13, BLH7, AT5G46040, BR6OX2, AT5G53775, AT3G26880, INT2, UMAMIT31, AT1G21440,
AT5G37478, AT5G44260, AT3G24060, AT4G05220, AT2G10256, AT5G55893, AT4G30050, AT1G71140, CYCA3;1, AT1G17410, AT4G02490, FKF1, AT1G51990, AT3G32975, AT2G10405, NGA4, AT3G49630, AT1G35435, AT1G36280, AT5G42645, AT1G43030, CLE7, AT3G29636, AT5G28821, YUC6,
MAPKKK20, CAM8, AT2G04050, RALFL24, AT1G52600, DG1, AT5G12950, AT1G54790, AT2G32280, AT5G55650, AT5G38710, AT1G44830, NdhT, FAS1, AT3G47020, SK5, Tudor1, AT1G42490, AT2G31110, AT4G13490, BETA-TIP, AT3G30778, PD1, LCR6, AT3G44093,
AT2G10460, AT2G41705, AT3G19274, AT5G46260, AT1G70120, AT1G27540, CYP72C1, AT2G15260, AT1G13190, AT1G29110, AT4G16900, AT5G22990, AT2G26130, TTN5, TET14, AT5G47435, ARL, AT3G26260, MIR397a, AT1G35690, PME1, AT1G61670, AT5G34903, AT4G23520, AT3G29105,
AT3G60961, AT4G15700, AT2G35680, AT5G11080, BGAL4, AT1G75710, BAG6, HEI10, LBD42, MHX, PRH75, AT1G18720, AT2G40240, RIP1, AT3G11870, SWN, AT1G47940, AT5G54930, AT1G73510, PWD, AT5G28520, SDF2, TBL39, PSBP-1, AT1G68820,
AT5G63070, AT5G35608, FBH2, FLA18, AT3G46280, AT5G28470, AT2G13146, IQD28, AT5G40860, CBL9, AT5G65166, AT1G51900, AT4G29990, AT2G21172, AT1G73210, AT3G14260, LBD32, AT4G19239, AT2G10605, AT1G35640, AT1G33740, ATJ6, AT5G55560, ADF3, AT3G43360,
AT1G63105, AT1G11150, AT2G26940, NF-YA4, FBS1, AT3G54910, AT2G31140, AT5G33410, RGXT3, TAS1B, AT5G48655, AT1G12080, AT3G26782, EXO70E1, PP2-A14, AT1G71470, AT5G22270, AT1G50020, PUP11, BET9, SCRL5, AT2G02880, PAL3, AT4G11170, AT3G29572,
AT1G30350, AT3G05327, AT1G36185, AT4G26485, AT1G28307, AT3G30216, AT2G01913, AT4G02750, CBF2, BGLU1, AT1G49000, AT2G35345, OZS1, AT3G54200, CCR1, AT1G80130, AT2G34360, AT5G44150, AT2G33280, ASL9, AT1G41855, CPK30, AT4G22030, AT2G06880, LINC2,
SUVH9, MYB64, AGL31, AT1G36350, SLD1, AT1G57670, SQP2, ATKRS-1, AT3G44713, CID6, AT1G30473, ADH1, AT5G30495, AT5G01140, AT3G30393, AT1G45163, NTMC2T4, AT2G04925, AT3G61118, AT1G60410, MLP423, AT2G04720, AT3G48640, AT4G08160, DAG2,
AT2G11235, AT2G21340, ADS2, NBR1, LUL3, HXK3, UBC31, AT3G29000, SAP7, AT5G57170, LACS1, ARC5, AT1G69090, AT3G25080, ALPHA-SNAP2, AT4G11190, AT1G37000, PAP11, SLAH4, AT3G26511, AT4G03565, AT1G62950, AT3G63006, AT1G23570, AT5G25280,
WRKY27, AT5G39910, AGL93, TPS10, AT2G28870, AT5G15780, D27, PMT1, SHM3, ATHB13, AT4G18850, AT1G61740, AT2G14500, AT5G52020, MLO9, AT5G26630, AT2G14835, NAC047, AT1G16950, AT4G12750, AT2G34123, AT1G77700, AT2G18620, GRP14, TMKL1,
AT3G28923, AT4G13000, LBD40, AT1G24250, QUL2, AT3G42763, AT5G26620, OBP3, CER10, AT1G62695, AT2G03860, ACHT2, AT4G33467, AT4G11400, SHI, AT5G59950, RS40, AT2G11891, PCL1, AT5G35730, AT3G54070, AT2G15345, GTE7, GILT, WCRKC1,
TPS2, AT3G53680, AT4G03640, AT4G07940, AT1G32530, AT1G47810, AT5G44578, NPU, AT2G13431, ATG8B, AT5G58830, AT1G65940, CPN60B, GRP-3, AT1G28120, AT5G04020, AT2G21130, CBL8, AT3G27450, UMAMIT45, MYB73, ISA1, AT3G57770, AT5G63620, AT2G23910,
AT4G07713, GPX6, WRKY65, RGTA1, AT4G08670, ABF1, AT5G28550, AT3G33148, A/N-InvC, LSM8, AT1G25240, Prx37, RBL6, ELF4, MTO2, AT3G05470, AT3G28020, AT4G02930, HB-12, AT1G14160, AT5G28253, AT2G14850, AT3G27884, AT5G33253, AGL55,
AT5G33300, AT1G18130, AT3G44955, AT3G48940, AT3G25260, XPB2, AT2G03910, AT2G36220, AT5G57345, AT4G08340, AT5G15980, AT3G27700, AT2G07540, SERPIN1, AT1G66060, PUCHI, AT5G67120, AT1G55000, AT1G15590, AT3G45680, AT2G02515, AT5G19175, AT1G60690, AT2G14700, AT1G36200,
AT2G13110, NAC3, AT4G08240, AT2G10840, AT4G21216, IPT4, YSL6, AT5G14730, AT5G18750, AT2G12462, AT1G67050, AT1G57760, RSH3, AT3G50764, AT1G50890, AT2G03230, AT5G50140, BGAL2, AT5G16740, NET1B, ARA-2, AT5G37080, GlcNAc1pUT1, AT5G49380, AT3G32112,
AT5G28468, BRL3, AT1G21680, NUB1, AT3G29774, HKT1, AT5G03370, AT2G01818, AT1G75800, CAC2, ARF20, FAO3, AT1G22250, AT2G28400, TRM25, AT2G21235, AT2G25300, AT5G33200, AT5G16680, MIR319b, SUVH2, RALFL8, AT3G50651, ALDH2C4, AS2,
GTR1, HMT-1, AT1G35050, AT4G08336, AT5G29020, AT2G13990, UCL1, AT2G05600, FTRA2, AT5G04750, AT2G25697, AT3G04660, GRXS13, AT5G61590, AT3G54750, AT1G50732, GolS10, LSM1A, AT3G13940, AT2G04090, MYB95, AT1G80120, AT5G27480, ASY2, AT1G49900,
ATSDI1, AT1G30820, AT3G30875, AT2G06390, AT2G40130, AT1G50720, AT1G64470, AT5G07940, AT4G19380, AT2G07030, ftsh3, AT4G22065, AT5G24080, AT2G21580, GR-RBP2, AT3G51750, AT4G14650, AT4G01575, CYP81D5, ATOZI1, AT2G19180, AAP5, AT3G57460, ROC3, AT5G38750,
GDU3, AT3G62160, AT4G16563, AT3G15530, PCS2, scpl25, MES11, MYB110, AT4G11970, COR15B, AT2G11005, AT2G38990, TPS03, AT2G11640, CHX24, AT2G16365, AT5G66530, AT1G72690, ADT4, ATG13, AT3G01961, AT4G05460, AT3G27425, PRR9, AT2G03260,
AT2G39980, PKp3, LCR52, AT5G42840, AT5G27370, AT2G47090, AT4G14020, AT1G66870, Cand3, GATA29, AT3G53990, AT4G32870, AT5G48730, EIF3B-2, AT5G44574, AT5G26233, BS1, PBL1, AT5G63150, AT5G33070, AT1G68390, NRT2:1, AT3G30867, AT5G37473, LSH2,
AT1G53010, AT3G03272, AT1G33813, TPR13, AT3G06660, AT3G05193, CYP735A2, AT4G31895, AT1G32049, AT4G20230, SCPL45, AT3G50210, AT3G05440, AT3G08820, AT5G44950, AT5G49120, AT2G40745, PTAC17, AT4G21366, BPA1, BLH4, AT1G16500, AT4G23870, EXPA9, AT5G34431,
AT3G15900, AT2G06830, AT5G52330, AT3G43740, AT1G71450, AT3G28640, AT5G10060, AZG2, AT1G59790, AT1G29070, CIPK4, ACA9, AT3G08610, AT5G45450, AT3G47160, AT3G30721, ACR10, CPK32, AT5G28605, PRP4, AT4G16680, AT1G43570, AT1G07135, AT3G29255, CM3,
AT1G70020, AT1G52200, AT3G11420, AT2G01330, AT3G11130, AT5G26262, AT5G14970, AT5G25425, AT1G06710, NIA1, AT4G24530, AT5G22555, ALN, MYB104, LARP6a, AT4G08720, CYP38, TPX2, AT5G35356, AT2G04047, AT1G23460, AT5G66580, DREB2B, AT3G62010, AT2G09810,
AT4G08370, AT2G05812, AT2G01840, AT4G01240, AT1G61688, AT3G23170, AT5G22160, PEX4, AT3G51090, TRFL2, AT4G34950, AT2G12400, AT4G25410, AT2G05995, RbcX1, AT1G22670, AT1G32430, AT5G42203, AT4G26130, AT3G44100, AT4G04290, AT2G01023, AT5G03970, HDA2, RK3,
AT5G62830, AT2G32340, PDC2, NPSN11, FUC95A, ASE1, SOS2, AT2G04360, AT3G05932, AT1G05805, scpl29, AT1G22720, AT2G19582, AT5G44360, CYP81F3, MYB43, GRF5, IAA7, SAUR9, RHA1A, AT3G42922, AT2G30660, AT2G04180, QUA3, ACD6,
MIR414, AT3G51400, AT4G13264, AT4G22760, AT5G48420, AT3G23060, AT3G07180, SUVH5, DER2.2, AT1G09680, AT3G45620, AT3G24513, AT1G25370, AT4G07664, AT3G62110, AT1G23205, AT5G41320, AT4G08406, AT1G28720, MIF2, CYP71A12, AT3G43175, CYCT1;1, AT5G56975, AT2G29679,
PFK6, BZIP24, CRCK2, AT2G25740, AT4G07675, AT4G29930, AT2G06420, EMB2786, AT5G52150, AT4G04190, AT3G43200, PARP2, GASA4, IMS2, RHA3B, AT1G53420, AT2G02490, AT1G34250, AT2G28130, AT1G69430, OTLD1, AT1G35461, AT2G21310, AT1G45165, AT2G39805,
AT1G59835, AT1G76620, NEK1, AT2G15610, AT5G44572, ATOBGM, EMB2820, AT1G67270, AT3G19663, AT1G60000, AT3G42316, AT4G14270, AT5G28845, LCR69, AT1G74940, SCPL34, RKF1, AT1G28323, LCR48, AT4G00420, AT2G36950, AT5G26617, bZIP42, AT4G32915, AT4G12930,
SVR7, AT1G58230, AT3G46585, AT2G23970, AT5G35800, GRF7, AT2G31240, nPAP, AT1G26130, PAD3, CRTISO, UGT75B2, AT5G37880, AT5G44570, ML4, COPT3, AT3G52360, AT5G14370, LCR19, AT5G03220, AT2G16015, JAZ1, AT5G24890, GC1, LCR59,
AT1G54440, AT2G24240, AT1G52460, SUP, GL3, BAP1, MYB65, AT5G44005, AT1G55207, AT2G41930, ZIP10, AT1G54955, AT5G22520, AT5G08240, IDD5, AT3G25280, AT3G49770, THAS1, AT3G02840, AT2G20350, AT5G02580, AT3G41761, AT1G68185, AT2G23834, AT5G62360,
CYP705A25, AT1G12030, HB-8, LCR75, RTFL2, AT4G20830, AT1G61060, AT1G51355, CRF1, AT5G33415, MYB3, AT5G50940, AT4G18530, AT2G16670, AT4G09470, AT1G12660, AT3G43832, AT3G44280, SUS5, AT5G48900, ACA8, NOV, RAV2, AT2G11830, AT3G04550,
CYP718, AT4G07340, SCRL3, CRF3, AT5G66053, AT2G04033, FBA5, RAN1, KAT2, AT3G16510, AT3G62820, AT4G06640, AT4G06678, CER3, AT1G68500, AT2G16895, CYP71B14, AT3G33565, AT3G10430, KT1, EDA6, NRT1:2, AT5G49770, GPAT6, AT2G16460,
AT4G07812, AT5G46580, AT1G32860, AT2G14950, AT5G48590, AT4G36000, AT1G28190, PHT1;2, AT1G35535, ANAC026, ECIP1, AT1G14730, HWI1, AT4G29654, AT4G05585, bZIP6, RAB7A, AT2G30760, AT4G06700, AT3G43240, APRL6, ARP7, GR1, AT5G43260, PIL1,
AT3G11590, AT5G65207, AGO10, AT1G52860, AT5G42223, AT1G54740, AT3G12915, AT1G26580, AT3G54100, AT1G61097, AT1G11950, TUA6, AT3G30456, CLL2, AT1G51175, AT1G69572, ABCG2, AT5G23240, ATK4, AT2G24255, ZFP4, LTPG2, AT1G35980, FPF1, AT1G70680,
AT3G27809, AT4G35720, AT1G05291, AT2G06985, RSZ21, AT2G26050, AT3G30250, GATL7, AT5G63940, TT2, J8, OPT2, AT5G31804, AT3G42646, AT5G43550, CYP71B22, AT2G15630, AT5G35607, AT2G07521, AT5G11580, MIR777, ATI2, AT4G17486, SPT, WRKY74,
AT1G47300, AT4G15660, AT2G36325, AVA-P2, EXLB1, NACA5, AT4G12050, AT1G47380, NAKR3, AT2G19120, AT1G71250, CPL1, AT5G35560, EXP3, AT2G22807, AT1G30020, AT4G28140, AT3G13270, AT2G42990, AT5G40020, MEE8, AT4G06611, AT1G50410, AT1G06980, NAC046,
NAPRT1, AT3G05980, AT4G07806, AT3G10970, AT5G36240, AT5G48320, AT5G20670, AT3G13560, AT1G58025, AT1G48810, AT2G44290, AT3G30122, SK15, AT2G37480, UVR8, AT5G52840, PME38, AT3G33169, AT1G44080, AT3G12030, AT1G59535, LCR84, AT2G16620, AT1G48650, AT1G55950,
AT1G36300, MYB118, AT1G54640, AT5G41630, AT4G10360, AT1G44890, AT2G07640, AT3G21450, AT1G33607, AT1G33870, NST1, MPK7, WRKY11, AT1G58460, AT1G35150, TPPG, AT1G67900, AT1G54320, VIN3, AT5G53048, AT4G30690, AT3G29797, AT5G07790, CYP51G1, AT2G23067,
AT2G11522, AT1G36732, AT1G36480, ETC2, RCAR3, AT3G18950, AT1G66100, AT1G12630, EMB3103, AT3G14880, AT3G27210, AT1G21695, AT1G33300, RCI2B, EFE, AT5G29624, AT5G33240, AT1G14940, AT1G68400, ACP3, AT2G30160, KCS8, MAM1, AT3G20015, AT2G36632,
AT1G69825, AT3G43123, RD22, HAF01, AT3G59350, PRR5, AT3G56880, LBD33, AT1G75640, AT3G15760, AT1G56030, AT2G03950, EXT13, AT2G16750, AT1G66320, AT3G52800, AT5G32610, AT1G02300, GILP, AT1G12600, AT5G33260, PHT1;1, LGO, AT4G15670, AT2G16960,
AT1G76405, AT3G60520, LCR5, AT2G01990, AT1G21835, UMAMIT14, AT5G50361, AT4G05150, FIP1, AT4G19430, DWA1, mMDH1, AT4G15720, AT4G12360, AT1G67330, SNC1, AT2G06095, AT3G29300, AT5G22090, AT5G60000, AT2G41270, AT3G16432, AT5G28935, CSN5A, AT2G12720,
AT5G50050, AT4G08850, AT3G27329, AT3G58300, USPL1, AT3G32040, AT5G23550, MT1C, AT4G33960, AT5G57000, AT1G17400, PRMT11, AT4G25400, AT2G15950, BBX31, AT3G42148, AT3G14820, MSS1, LPP2, AT4G14160, AT4G01210, CHUP1, UTR6, UGD2, CYP71B5,
AT1G70640, AT4G25225, AT5G35810, GRIK1, AT3G23605, E13L3, LKP2, AT1G31090, AT4G08310, AT5G34852, AT1G74750, AT5G51470, AT1G62240, AT3G29618, AT1G53460, HIPL2, AT2G27780, GA2, AT1G27580, AT2G29060, AT1G31670, DIN2, AT2G25120, AT1G26797, AT5G50150,
AGL94, AT4G10820, AT4G23080, TUB9, PAP3, AT5G38550, SQE2, AT5G54661, ABO5, LCR16, AT3G02290, AT5G47818, AT3G15290, PUB26, KP1, AT1G69250, AT1G11925, AT5G36226, AT5G42370, RHA1, AT2G04750, AT4G19740, SOL1, AT5G12960, NUDX14,
AT4G04820, GRF1, AT1G20795, XCP2, XTH1, AT5G02000, Lhca5, SULTR2;1, AGL91, AT5G48595, AT4G22592, AT2G23450, MIR159b, AT1G22490, AT2G37540, AT3G57470, AT5G38920, AT5G41470, OTP84, ERF-1, TBL14, AT5G27730, AT4G02910, AT3G54190, eIF6A,
AT1G22030, SYP31, AT2G18670, AT2G02870, AT4G00895, AT2G28280, XPB1, AT1G69860, CB5-A, AT5G63990, AT1G12100, STP1, AT1G49330, AT4G10080, AT2G13280, AT5G37540, AL6, AT1G30190, AT5G40275, AT4G05087, CYCJ18, AT3G07200, AT3G14517, AT3G02250, AT1G62070,
AT5G37530, AT1G36070, AT5G21535, MIRO1, BIP1, AT1G31530, AT3G53010, AT5G38270, AT2G27180, AT3G46400, AT3G62940, YUC8, AT1G11230, AT2G12475, AT2G12935, AT5G05180, GLP4, AT1G30320, AT3G13250, AXR1, AT3G58060, AT1G69760, CYP71A14, AT1G36730, AT4G29700,
COR413-PM1, AT3G22230, AT3G58430, SS4, AT5G35775, AT5G42510, AT2G37440, ABCG13, MIR391, AT3G03852, SEH1H, 2-Cys Prx B, AT5G37150, LCR56, CID12, ZIP5, ACBP5, AT2G15580, AT4G08995, CYP71B25, RLP44, PEL3, AT3G29633, CRF2, NIG,
AT5G40000
